GO term: globoside alpha-N-acetylgalactosaminyltransferase activity
Species: Canis lupus familiaris
Database: Gene Ontology annotations
Description: Catalysis of the reaction: N-acetyl-D-galactosaminyl-(1,3)-D-galactosyl-(1,4)-D-galactosyl-(1,4)-D-glucosylceramide + UDP-N-acetylgalactosamine = N-acetyl-D-galactosaminyl-N-acetyl-D-galactosaminyl-(1,3)-D-galactosyl-(1,4)-D-galactosyl-(1,4)-D-glucosylceramide + UDP.
Identifier: GO:0047277
Parent terms: is a acetylgalactosaminyltransferase activity
Aspect: molecular function
Evidence codes: IBA biological aspect of ancestor; IDA direct assay; IEA electronic annotation

Genes annotated directly (1):
- GBGT1 (globoside alpha-1,3-N-acetylgalactosaminyltransferase 1): enables, IDA PMID:8855242; IBA; IEA
